negative regulation of leukocyte chemotaxis
Homo sapiens, miEAA, miRPathDB GO Biological process mature

microRNAs (1):
hsa-miR-146a-5p
